Organism: Rattus norvegicus
Source: miEAA, GO Annotations indirect mature

microRNAs (1):
- rno-miR-101a-3p

microRNA set: melanosome (GO:0042470)
